Organism: Mus musculus
Source: MSigDB 2026.2.Mm, GO biological process

Members (638):
1700009N14Rik, Abca12, Abca2, Abcc8, Abcg1, Abi3, Acsl3, Actb, Actn2, Actr3, Adam10, Adcy5, Adcy8, Adcyap1r1, Adipoq, Adra2a, Agr2, Agrn, Agt, Agtr2, Akap1, Akap5, Akap8l, Akt1, Akt2,
Aldh7a1, Aldoa, Alkbh5, Angpt1, Ank3, Anp32b, Anxa2, Ap2b1, Ap2m1, Apod, Appl1, Ar, Arf1, Arf6, Arfip1, Arhgap1, Arhgap44, Arhgap8, Arhgef16, Arpc2, Arrb1, Arv1, Asph, Atg7, Atp13a2,
Atp2a1, Atp2b4, Atp2c1, Atp9a, B3gat3, Bad, Bag3, Baiap3, Bak1, Bard1, Bax, BC034090, Bcl2, Bcl2l1, Birc5, Bmp4, Borcs5, Brca1, Brsk2, C1qtnf12, C2cd2l, C2cd5, Cabp1, Cacna1c, Cacna1d,
Cacna1e, Cacna2d1, Cacna2d2, Cacnb3, Cacng2, Cacng4, Calca, Caly, Camk1, Camk2a, Camk2b, Camk2d, Camk2g, Camk2n1, Camk4, Camp, Cartpt, Cav1, Ccl2, Cd36, Cd4, Cd81, Cdc42, Cdh1, Cdh2,
Cdk1, Cdk16, Cdk5, Cdk5r1, Cdkn2a, Cemip, Cep131, Cep290, Chchd4, Chmp3, Chp1, Chp2, Chrm1, Cib1, Clasp2, Clip3, Cln3, Cltc, Cnih2, Cnpy4, Cnst, Commd1, Cplx1, Cpsf6, Crh,
Crhbp, Crhr2, Cript, Crkl, Cryaa, Cryab, Csk, Csnk2a1, Csprs, Csrp3, Ctdspl2, Cwh43, Dab2, Dag1, Dbn1, Dctn1, Ddx39a, Dennd10, Dhx9, Dlg1, Dlg4, Dmap1, Dmtn, Dnajc13, Dpp10,
Dpp6, Dsg1a, Dsg1b, Dsg1c, Dsg3, Dync1h1, Dynll1, Dynlt2b, Ect2, Efcab7, Efna5, Egfr, Ehd1, Ehd2, Ei24, Eipr1, Emd, Eny2, Ep300, Epb41l1, Epb41l3, Epha2, Epha3, Epha5, Ephb1,
Ephb2, Epm2a, Epo, Erbb2, Ergic3, Exoc4, Ezr, Fam170a, Fam76b, Fermt1, Fez1, Ffar1, Fkbp1b, Flna, Foxa2, Frat1, Frat2, Frrs1l, Fto, Fyn, Fzd9, Gabarap, Gas1, Gas6, Gbp4,
Gcg, Gdi1, Ghrl, Ghsr, Gimap3, Gimap5, Git1, Gli3, Gm49336, Gnas, Gpc1, Gpc2, Gpc3, Gpc4, Gpc5, Gpc6, Gper1, Gpld1, Gpr27, Gpr39, Gpr68, Gprc6a, Grin1, Grin2a, Grip1,
Grip2, Gripap1, Grk2, Gsk3b, Gsn, Hap1, Hcfc1, Hcls1, Hdac3, Hectd1, Hhex, Hif1a, Hm629797, Hmgcr, Hmgn3, Hnf4a, Hnrnpab, Hpca, Hras, Hrc, Hsp90aa1, Hsp90ab1, Hyal2, Ice1, Ier3,
Ifi27, Ifng, Ift27, Il6, Inpp4b, Inpp5f, Inpp5k, Ins1, Ins2, Insig1, Ipo5, Iqsec2, Iscu, Itga3, Itgam, Itgb1, Itgb1bp1, Itgb3, Iws1, Jagn1, Jak2, Jup, Kalrn, Kcnb1, Kcne1,
Kcnj11, Kcnk16, Khdrbs1, Kif20b, Kif2c, Kif3a, Kif5b, Klf7, Lama1, Lamb1, Lamc1, Lamp1, Lcn2, Lcp1, Ldlrap1, Lep, Lepr, Lgals3, Lhcgr, Lrp1, Lrp4, Lrp5, Lrrc15, Lrrk2, Lyn,
Lypd1, Lypla1, Lyplal1, Lztfl1, Magi2, Map1b, Map2, Map2k1, Map2k2, Map4k4, Mapk1, Mapk14, Mapk3, Mapk8, Mapt, Mavs, Mdfic, Mdm2, Mecp2, Mesd, Mest, Mief1, Mief2, Mir130a, Mir200a,
Mir410, Mlc1, Mllt6, Mlxipl, Mmp14, Mmp9, Mpc2, Mrap, Mrap2, Mrgpre, Mrln, Msn, Mtcl1, Mtmr2, Mtmr4, Mup1, Mup11, Mup2, Mup3, Mup4, Mup5, Musk, Myh9, Mylk2, Myo1c,
Myo5a, Myo5b, Myt1, Nadk, Nbea, Ncbp2, Ncoa6, Ndel1, Ndrg4, Ndufaf2, Necab2, Nedd4, Nefh, Neto1, Neto2, Nf1, Nf2, Nfkbia, Ngdn, Nhlrc1, Nkd2, Nlgn2, Nmu, Nmur1, Nolc1,
Nr1d1, Nr1h4, Nrde2, Nrxn1, Nsf, Nsun2, Numa1, Numb, Nup153, Nup214, Nup54, Nup62, Nus1, Nutf2, Oaz1, Oaz2, Oaz3, Oga, Ogt, Olfm1, Osbp, Oxct1, P2rx4, P2rx7, Pak1,
Pard3, Pard6a, Pard6b, Pard6g, Park7, Pcm1, Pcnt, Pcsk9, Pdcd10, Pde1c, Pde3b, Pde4c, Pde8b, Pdpk1, Pdx1, Pdzk1, Peg12, Pgap1, Pgrmc1, Picalm, Pick1, Pid1, Pik3ca, Pik3r1, Pik3r2,
Pim3, Piwil4, Pkdcc, Pkia, Pkig, Pkp1, Pla2g3, Pla2g4e, Pla2g6, Plk3, Pln, Pls1, Pml, Popdc1, Ppard, Ppfia1, Ppm1a, Ppp1cc, Ppp1r12a, Ppp1r9b, Ppp2r5a, Ppp3cb, Prkaca, Prkcd, Prkce,
Prkci, Prkcq, Prkcz, Prkd1, Prkn, Prnp, Prpf4b, Prr5l, Psen1, Pten, Ptgs2, Ptn, Ptpmt1, Ptpn1, Ptpn11, Ptpn14, Ptpn22, Ptpn23, Ptpn5, Ptpn9, Rab11a, Rab11b, Rab11fip2, Rab11fip3, Rab21,
Rab23, Rab29, Rac1, Rack1, Ramp3, Ran, Ranbp2, Rangap1, Rangrf, Rap1a, Rapgef3, Rapgef4, Rasl2-9, Rbm10, Rbm22, Rbm4, Rdx, Reep1, Reep2, Reep6, Rer1, Rfx6, Rhog, Rhoq, Rint1,
Riok2, Ripor1, Rnf139, Rufy3, Rufy4, Sar1a, Scfd1, Scp2, Sec24b, Septin8, Setd2, Sfn, Sh3glb1, Sh3tc2, Shank3, Shh, Shisa5, Shisa6, Shisa7, Sidt2, Sirt1, Sirt6, Sirt7, Slc1a1, Slc25a12,
Slc2a2, Slc30a1, Slc5a3, Slc7a11, Slc9b2, Smo, Snx12, Snx27, Snx3, Sorbs1, Sorbs2, Sorl1, Sp100, Spag5, Sptbn1, Sqstm1, Src, Sri, Ssh1, Stac, Stac2, Stac3, Stk11, Stom, Strit1,
Stx11, Stx18, Stx3, Stx4a, Stx7, Stx8, Stxbp4, Sumo1, Sybu, Tardbp, Tbc1d1, Tbc1d20, Tcaf1, Tcaf2, Tcaf3, Tcf7l2, Tek, Tenm1, Tent2, Tgfb1, Tgs1, Thoc2, Thoc5, Tiam1, Tmbim1,
Tmbim6, Tmed2, Tmem108, Tmem53, Tmem59, Tmem97, Tnf, Tnfaip6, Tnfrsf1a, Tnik, Tnnc1, Tnnt2, Tpr, Traf6, Trem2, Trim28, Trim46, Trim58, Trpa1, Trpc3, Trpm4, Trpm5, Ttc21b, Tunar, Txn1,
Uaca, Ubr5, Ucp2, Ufm1, Uhmk1, Use1, Usp17le, Usp7, Vamp2, Vamp4, Vamp8, Vil1, Vps11, Vps26b, Vps35, Vps4a, Vsnl1, Vti1b, Wipf1, Wnk1, Wnk3, Wnk4, Wnt3a, Xbp1, Xpo1,
Xpo4, Yipf5, Ywhab, Ywhae, Zbed6, Zc3h12a, Zdhhc2, Zdhhc5, Zdhhc7, Zfand1, Zic1, Zmynd8, Zpr1

Set: GOBP_REGULATION_OF_CELLULAR_LOCALIZATION
regulation of cellular localization
Exact source: GO:0060341
